GOBP_ANDROGEN_BIOSYNTHETIC_PROCESS
Mus musculus, MSigDB 2026.2.Mm, GO biological process

androgen biosynthetic process

Exact source: GO:0006702

Members (20):
Hsd3b1, Hsd3b3, Rdh19, Hsdl1, Rdh16, Hsd17b2, Akr1c14, Hsd3b2, Rdh1, Srd5a1, Hsd17b3, Hsd3b6, Srd5a2, Rdh9, Scarb1, Wnt4, Cyp17a1, Hsd17b12, Rdh16f2, Med1
